Gene set: MP:0009171 enlarged pancreatic islets
Species: Mus musculus
Database: Enrichr library MGI Mammalian Phenotype 2017
Set type: genes associated with a phenotype

Genes (13):
- Agpat2 (1-acylglycerol-3-phosphate O-acyltransferase 2)
- Akt2 (Akt serine/threonine kinase 2)
- Bmal1 (basic helix-loop-helix ARNT like 1)
- Ctf1 (cardiotrophin 1)
- Esr2 (estrogen receptor 2 (beta))
- Fstl3 (follistatin-like 3)
- Gcgr (glucagon receptor)
- Kmt2b (lysine (K)-specific methyltransferase 2B)
- Oprm1 (opioid receptor, mu 1)
- Pcsk2 (proprotein convertase subtilisin/kexin type 2)
- Rapgef3 (Rap guanine nucleotide exchange factor (GEF) 3)
- Socs7 (suppressor of cytokine signaling 7)
- Tub (TUB bipartite transcription factor)
